# neuron projection development

Organism: Homo sapiens
Source: Gene Ontology annotations
Aspect: biological process
Further genes annotated only to more specific terms: 416
Evidence codes: IBA biological aspect of ancestor; IDA direct assay; IEA electronic annotation; IEP expression pattern; IGI genetic interaction; IMP mutant phenotype; ISS sequence or structural similarity; TAS traceable author statement

The process whose specific outcome is the progression of a neuron projection over time, from its formation to the mature structure. A neuron projection is any process extending from a neural cell, such as axons or dendrites (collectively called neurites).

Genes annotated directly (51):
- CDK5 (cyclin dependent kinase 5): involved in, TAS PMID:17491008; ISS
- AGER (advanced glycosylation end-product specific receptor): involved in, IGI with UniProtKB:P63159 PMID:10391939; IBA; IEA
- ATXN10 (ataxin 10): involved in, IDA PMID:16498633; IBA
- GDNF (glial cell derived neurotrophic factor): acts upstream of or within, IDA PMID:15242795 | involved in, TAS PMID:22998873; IBA
- NEDD4 (NEDD4 E3 ubiquitin protein ligase): involved in, IEP PMID:9990509; IBA
- CAMSAP1 (calmodulin regulated spectrin associated protein 1): involved in, IMP PMID:19508979; IGI with UniProtKB:D3Z8E6 PMID:24117850; IEA
- APOE (apolipoprotein E): involved in, IDA PMID:8939961
- PDZD8 (PDZ domain containing 8): involved in, IDA PMID:32686675; IEA
- MAP2 (microtubule associated protein 2): involved in, IEP PMID:20846339; IBA
- MAPT (microtubule associated protein tau): involved in, TAS (occurs in CNS neuron (sensu Vertebrata)) PMID:26363795; IBA
- RAB6A (RAB6A, member RAS oncogene family): involved in, TAS PMID:25492866
- OPHN1 (oligophrenin 1): involved in, IMP (occurs in motor neuron; part of neuron differentiation; occurs in cerebellar granule cell; part of cerebellar granule cell differentiation; occurs in cerebral cortex neuron) PMID:27160703
- ROCK1 (Rho associated coiled-coil containing protein kinase 1): involved in, IGI with OPHN1 (occurs in cerebral cortex neuron) PMID:27160703
- VRK1 (VRK serine/threonine kinase 1): involved in, IMP PMID:31090908
- NCDN (neurochondrin): involved in, ISS; IBA; IEA
- RAB6B (RAB6B, member RAS oncogene family): involved in, TAS PMID:25492866
- VPS13B (vacuolar protein sorting 13 homolog B): involved in, TAS PMID:25492866
- DOCK7 (dedicator of cytokinesis 7): involved in, IMP PMID:16982419
- CDK5R1 (cyclin dependent kinase 5 regulatory subunit 1): involved in, TAS PMID:17491008; ISS
- NLGN1 (neuroligin 1): involved in, IDA PMID:22750515; ISS (occurs in hippocampal neuron)
- NRTN (neurturin): acts upstream of or within, IDA PMID:15242795 | involved in, IBA
- NPY (neuropeptide Y): involved in, IEP PMID:20846339
- PRICKLE1 (prickle planar cell polarity protein 1): involved in, IBA; IEA
- ZFYVE27 (zinc finger FYVE-type containing 27): involved in, IDA PMID:17082457; IDA PMID:25855459; IDA PMID:32686675; IBA; 1 more
- BTG2 (BTG anti-proliferation factor 2): involved in, IMP PMID:18773938
- NAV2 (neuron navigator 2): involved in, IMP PMID:18726912
- RAB13 (RAB13, member RAS oncogene family): involved in, IMP PMID:20008558
- PTPRM (protein tyrosine phosphatase receptor type M): involved in, IDA PMID:16380380; IMP PMID:17276081; IBA
- IL6 (interleukin 6): involved in, IMP PMID:3264880
- NRXN1 (neurexin 1): involved in, IGI with UniProtKB:Q62765 (occurs in hippocampal neuron) PMID:22750515
- RAPGEF2 (Rap guanine nucleotide exchange factor 2): involved in, IDA PMID:23800469; IBA; IEA
- ADCYAP1 (adenylate cyclase activating polypeptide 1): involved in, IDA PMID:23800469; IBA
- RAB11A (RAB11A, member RAS oncogene family): involved in, IMP PMID:17082457
- MYOC (myocilin): involved in, IMP PMID:19959812
- ERCC6 (ERCC excision repair 6, chromatin remodeling factor): involved in, IMP PMID:24874740
- TOR1A (torsin family 1 member A): involved in, IMP PMID:16361107; IMP PMID:24930953
- DTNBP1 (dystrobrevin binding protein 1): involved in, IDA PMID:16980328; IBA
- VAPA (VAMP associated protein A): involved in, IMP PMID:19289470; IBA
- LAMB1 (laminin subunit beta 1): involved in, IDA PMID:15894315; IEA
- ULK1 (unc-51 like autophagy activating kinase 1): involved in, IMP PMID:18007665
- PRDM12 (PR/SET domain 12): acts upstream of or within, IMP PMID:26005867
- APP (amyloid beta precursor protein): involved in, TAS (causally upstream of regulation of trans-synaptic signaling) PMID:27853422; ISS
- L1CAM (L1 cell adhesion molecule): involved in, IDA PMID:22973895
- LRP12 (LDL receptor related protein 12): acts upstream of or within, IDA PMID:26639854 | involved in, IEA
- PRMT1 (protein arginine methyltransferase 1): involved in, IMP PMID:18773938
- MAP1B (microtubule associated protein 1B): involved in, IMP PMID:33268592
- TBC1D24 (TBC1 domain family member 24): acts upstream of or within, IDA PMID:30335140 | involved in, IMP PMID:20727515
- LGI1 (leucine rich glioma inactivated 1): involved in, IMP PMID:20463223
- NTRK1 (neurotrophic receptor tyrosine kinase 1): acts upstream of or within, IDA PMID:27655914 | involved in, IEA
- GSK3B (glycogen synthase kinase 3 beta): involved in, IDA PMID:19830702
- CDK16 (cyclin dependent kinase 16): involved in, ISS; IBA; IEA

Genes annotated directly: involved in, IEA (19):
- CYFIP1 (cytoplasmic FMR1 interacting protein 1)
- EDN1 (endothelin 1)
- CDH1 (cadherin 1)
- ECE1 (endothelin converting enzyme 1)
- ARFGEF1 (ARF guanine nucleotide exchange factor 1)
- UCN (urocortin)
- EDNRA (endothelin receptor type A)
- CAMSAP2 (calmodulin regulated spectrin associated protein family member 2)
- WASF1 (WASP family member 1)
- WNT7B (Wnt family member 7B)
- EDN2 (endothelin 2)
- DIAPH1 (diaphanous related formin 1)
- AREG (amphiregulin)
- PSD (pleckstrin and Sec7 domain containing)
- CAMSAP3 (calmodulin regulated spectrin associated protein family member 3)
- CYFIP2 (cytoplasmic FMR1 interacting protein 2)
- PRNP (prion protein (Kanno blood group))
- EDN3 (endothelin 3)
- GFRA1 (GDNF family receptor alpha 1)

Genes annotated directly: involved in, IBA (34):
PTPRK SAMD14 PPP1R9B CDNF LONRF2 GPRIN3 FRYL PTPRT STMN1 ADGRF1 RB1 PPP1R9A PTPRU STMND1 ALCAM CDH23 PTPRG ARTN NEDD4L PRICKLE2 MAP4 STMN2 GPM6A TNXB LYN
PTPRZ1 PSPN MANF STMN4 GPRIN2 GPRIN1 RAPGEF6 FRY STMN3

Genes annotated directly: involved in, ISS; IEA (16):
- ATCAY (ATCAY kinesin light chain interacting caytaxin)
- BLOC1S6 (biogenesis of lysosomal organelles complex 1 subunit 6)
- EHD1 (EH domain containing 1)
- EPHA8 (EPH receptor A8)
- FLRT3 (fibronectin leucine rich transmembrane protein 3)
- HDGFL3 (HDGF like 3)
- MICALL1 (MICAL like 1)
- MICALL2 (MICAL like 2)
- POU4F1 (POU class 4 homeobox 1)
- PQBP1 (polyglutamine binding protein 1)
- RAB35 (RAB35, member RAS oncogene family)
- RASGRF1 (Ras protein specific guanine nucleotide releasing factor 1)
- SH3GL2 (SH3 domain containing GRB2 like 2, endophilin A1)
- TBC1D23 (TBC1 domain family member 23)
- TMEM108 (transmembrane protein 108)
- UHMK1 (U2AF homology motif kinase 1)

Genes annotated directly: involved in, ISS (13):
- BICDL1 (BICD family like cargo adaptor 1)
- BLOC1S1 (biogenesis of lysosomal organelles complex 1 subunit 1)
- BLOC1S2 (biogenesis of lysosomal organelles complex 1 subunit 2)
- BLOC1S3 (biogenesis of lysosomal organelles complex 1 subunit 3)
- BLOC1S4 (biogenesis of lysosomal organelles complex 1 subunit 4)
- BLOC1S5 (biogenesis of lysosomal organelles complex 1 subunit 5)
- CNTN4 (contactin 4)
- CNTNAP2 (contactin associated protein 2)
- HMGB1 (high mobility group box 1)
- RYK (receptor like tyrosine kinase)
- SNAPIN (SNAP associated protein)
- STX3 (syntaxin 3)
- UNC5A (unc-5 netrin receptor A)

Shown not to apply (1):
- GBA1 (glucosylceramidase beta 1): involved in, IMP PMID:25456120

Identifier: GO:0031175
Parent terms: is a plasma membrane bounded cell projection organization; part of neuron development
Child terms with annotated genes: dendrite development (68); neuron projection regeneration (19); neuron projection morphogenesis (376); inner ear receptor cell stereocilium organization (16); dendritic spine morphogenesis (17); axon development (324); neuron projection guidance (178); neuron projection fasciculation (17)
